Disease: Dandy-Walker syndrome
Species: Danio rerio
Database: Alliance of Genome Resources disease annotations
Description: A cerebellar disease that is characterized by hypoplasia and upward rotation of the cerebellar vermis and cystic dilation of the fourth ventricle.
Identifier: DOID:2785
Synonyms: atresia of foramina of Magendie and Luschka; Dandy-Walker complex; Dandy-Walker deformities; Dandy-Walker deformity; DWS; familial Dandy-Walker syndrome
Parent terms: is a hydrocephalus; is a syndrome; is a cerebellar disease; is a Nervous System Malformations
Child terms with annotated genes: Ritscher-Schinzel syndrome (5); syndromic X-linked intellectual disability 5 (2); Dandy Walker Cyst (1)
Evidence codes: IEA electronic annotation

Associated genes (3):
- zic1 (zic family member 1 (odd-paired homolog, Drosophila)): implicated via orthology, IEA based on ZIC1 (Hsa), Zic1 (Mmu)
- zic4 (zic family member 4): implicated via orthology, IEA based on Zic4 (Mmu)
- znf423 (zinc finger protein 423): implicated via orthology, IEA based on Zfp423 (Mmu)

Further genes annotated to more specific terms (8):
- ap1s2 (adaptor related protein complex 1 subunit sigma 2)
- ccdc22 (CCC complex scaffolding subunit CCDC22)
- dpysl5a (dihydropyrimidinase like 5a)
- dpysl5b (dihydropyrimidinase like 5b)
- nphp3 (nephronophthisis 3)
- vps35l (VPS35 endosomal protein sorting factor like)
- washc5 (WASH complex subunit 5)
- zgc:162858 (zgc:162858)
